Abnormal Head Morphology MP:0000432
Mus musculus, Enrichr library MGI Mammalian Phenotype Level 4 2024

Set type: genes associated with a phenotype
Resource: http://www.informatics.jax.org/

Genes (66):
Akap17a, Akap9, Arid3b, Bcas3, Braf, C7, Ccno, Cdk5rap2, Chuk, Clcn7, Col2a1, Cpap, Ctnnb1, Ctnnbip1, Ctsa, Disp1, Dlg5, Dnah5, Dnase1l2, Duoxa2, Fgfr2, Foxq1, Frem2, G6pdx, Gcn1,
Gpr176, Hira, Hoxa1, Htt, Ift122, Itgb1, Kif20b, Klhdc2, Kmt2b, Lama5, Lrp6, Mapk7, Maz, Mbd4, Mettl23, MORC2, Mthfd1l, Nipbl, Nog, Npr2, Otx2, Park7, Plag1, Ptch1, Pthlh,
Ptk2, Rab36, Rnf168, Sfn, Sirt1, Slc39a4, Spred1, Tfap2a, Tns3, Trabd2b, Tulp3, Twist2, Twsg1, Vdr, Zic3, Zmynd10
